Gene set: kp vs wt 1.5FC down-reg
Species: Homo sapiens
Database: Enrichr library Enrichr Users Contributed Lists 2020
Set type: gene lists contributed by users
Resource: https://maayanlab.cloud/Enrichr

Genes (861):
VCL, TMEFF1, LENG9, TLN1, ZSWIM6, TPK1, VEZT, DCBLD2, GNA14, ANXA7, PKMYT1, NAALAD2, NXF3, CNTLN, CREB3, FN1, ACTA2, LYPLAL1, ISLR, NXPE4, COL4A3, DCTD, PICK1, LY75-CD302, FILIP1L,
NNMT, GNL2, CDK14, CBX5, FAIM, FRAS1, LIMS1, ZMYM3, TIMP1, EXOC6, RNASEL, BEX1, LOXL2, DNAJC24, CCDC50, LAYN, TCEAL1, BRWD3, ABCB7, SAT2, MYO1H, FERMT2, TRIM62, MMP2, TCF12,
CC2D2A, PTGIS, CREBRF, CSF1, TSPAN8, FOS, GDA, CABIN1, ARID5B, HHAT, N4BP2L1, TIMCC, BPNT1, RUSC2, CDHR1, PLXNB1, PAPPA, ABRACL, ARL6, TMCC3, SELP, CCL7, RHOU, ARHGEF25, GET4,
RBMS3, TRAIP, ERC1, SH3BGRL, IGFBP3, RFX5, STIM2, CDPF1, FBXO21, ELMO3, RAPH1, SMAD5, SYBU, STEAP2, PKHD1L1, DACT1, GATM, SULT1A1, CASP6, CHRNB1, NACAD, FGGY, SIGLEC1, COL4A2, ABCA9,
BTBD7, APOBR, CRISPLD2, PHIP, SPRY2, ATOH8, LDHB, KLHL5, PRKG2, SSH2, DYNLRB1, IL10RB, PTOV1, TMTC2, GLMN, DTX3, F2RL2, EGFR, PEAR1, UBE2D1, FBN1, SLC35E1, APLP2, TNNI3, SMPD5,
DNMT3A, AEBP1, RCN3, CXADR, CEBPD, TIMP3, IKBIP, FDFT1, RGL1, ADPGK, BMPR2, FADS1, MXRA8, FKBP1A, PTK2, BASP1, RHOJ, ZDHHC17, ZDHHC2, MAT2B, VAMP3, BGN, SNAPIN, TSPAN3, VCAM1,
FYN, LIX1L, CHURC1, MYO9A, FBXL3, ASAH2, NUP62CL, FGF2, DANCR, ARB2A, LFNG, MID1IP1, MAP4K3, PLD1, ATP1B1, MSH4, RSU1, PBRM1, LGALSL, GHR, FARP1, GABBR1, BRAF, PSIP1, ATP11A,
GAB1, FBLN7, CCBE1, PRKD3, ID1, TMEM132A, SEC61G, NEDD4, KAT2B, TRIM59, PCP4L1, CNOT7, PXDN, MCL1, NRG2, DOK4, CSAD, PHF21A, SULT1A3, LNPEP, PHYHD1, STARD3NL, CCL2, CSNK1A1, RAD52,
CTSO, ZFP90, ZBTB1, CLEC7A, ARMCX6, BEX2, DCAF8, MYO1B, TBL1Y, GABRA4, RAMP1, TSPYL5, CCNL1, CCNB2, MOSPD2, RGS19, PPP1R12B, EARS2, ELOVL7, SLIT3, RBBP9, RHOBTB3, TBC1D25, CCDC71L, HIC1,
DDAH2, ANKRD50, S100A16, COL1A2, STK39, F3, THY1, ASB13, GNG2, AKT3, CAMK2D, TPM2, BRD1, SAMD1, GJA1, NRP2, EDN1, MKI67, FKBP2, S100A1, MLLT6, ADAMTS9, WIPF1, SH3RF1, NDRG1,
SIGLEC24P, TEAD1, NAB2, EPHX4, KCNIP2, CDK6, HMGN2, ECM1, SPEG, ZFP57, TTC21B, CACNA1F, COCH, TTYH3, GNAS, MAN1C1, ALCAM, GLB1L, SPATA3, WWTR1, CNOT12, DPY19L3, NSMF, SREBF2, OPLAH,
HIPK3, PLAGL1, CCNA2, MBOAT1, USP25, CALD1, AGBL3, ABCB4, OPHN1, CCSER2, OTUD7B, GLI3, FBXL12, ECT2, IFT122, HMGB1, RASL11A, DUSP16, EPM2AIP1, SPAG5, AIDA, CHML, PHF13, ZMAT1, TEAD2,
RPS12, THSD1, CNPY2, PCDHB16, URI1, DAAM2, FMO5, CPLX2, DDR2, PRDM13, NRG1, FGFR3, APLP1, CSRP1, RGS10, HMGB2, BTBD2, ARHGAP29, AHCY, ANXA6, RIN2, MLF1, EMILIN2, OBSL1, HDAC1,
NAV2, NAALADL2, AK5, PROS1, PRKAB2, SNTB2, CFI, CPXM1, MTCP1, APP, WDFY3, ATL3, RFTN1, DYNC2H1, DAPK2, PIK3IP1, ADAM33, CELF2, PGAP1, CD200, MMRN1, DHRS4L1, FUNDC2, TBC1D2B, ADAM17,
RGS2, GSPT1, RPS18, GPM6A, PAPOLG, SPARC, FOXP1, NFIB, MYL12A, DENND5A, SIKE1, CDK5RAP2, SLC12A6, DNAJC6, PPP1R9A, SLC25A43, TSC22D1, GADD45B, AIRN, PTPN9, NLRP10, IFT43, TCEAL5, MEX3B, TRAF5,
NYNRIN, ADAM28, HOOK3, PSTPIP1, OSGEP, STON1-GTF2A1L, MRRF, ATP2B4, MIR22HG, RAD51B, BAIAP2L1, ANXA1, LY75, PPIP5K1, QSER1, SMO, SNCB, SC5D, ATAT1, TGFB3, DBX1, PCSK5, PCDHGB1, DHRS4L2, SDR39U1,
PDE4B, CHD6, GPX8, DOK6, SORCS1, MID1, SLMAP, EGF, TUBAL3, OLFML2B, SEMA6D, S1PR5, CSRP2, SLC36A4, RBP1, GK5, CCDC171, NLGN2, DZIP3, RALA, CCNH, MTSS1, RAB8B, GATA4, TPH1,
COL4A5, SLC18B1, IAH1, RGS16, COL3A1, GTF2I, BMP2K, VWA5A, CCDC136, RND3, DHRS4, PLGRKT, TBL1X, GATA2, SEC11A, THBD, NBEAL1, SUCLG2, TGFBRAP1, PTGFR, ATXN1, MAF, RPRD2, MYH11, CPNE8,
ASAP2, PPP1R10, TEN1, CFL2, EID1, UPK1B, CRLS1, CCDC80, ERICH1, ZMYND8, TRIM60, CARNS1, FEZ1, MUC16, CCDC160, BICC1, RORC, SEMA5A, EMC2, SLC1A6, IMMP2L, NETO2, LRRFIP1, CCDC117, RARRES2,
DNAJB4, COX20, MCU, ALDH7A1, ANAPC1, MXD3, BMPR1A, ADAMTS12, SERPINF1, SULT1A2, PCDHB14, CKAP4, GNG10, NUDT6, KAT6B, TFPI, LPAR6, FADS2, CDSN, MRPL33, CYTIP, HMGXB4, RFESD, SCUBE3, CDO1,
GDF7, ZBTB20, NEK6, KBTBD7, VCAN, DDIT4L, ZC3HAV1L, FHL1, DPYSL3, CACNA2D1, IL1RAP, CASD1, TLR4, PIK3R1, CFHR2, LRRC41, MSRB3, PDK3, FXYD3, ABCB10, ATXN7, ADAMTS10, UPRT, RBMS2, ITGA7,
LBR, CTSC, GFAP, SDC2, HECW2, SP140L, CMTM3, FZD3, SMTNL2, TWSG1, KIF12, MSANTD3-TMEFF1, B3GNT9, S100PBP, AVPR1A, TSHR, FOXN2, PIGM, PFDN2, RUNDC3B, CSDC2, CKAP2L, INHA, FMNL1, NME3,
ALPK1, TBC1D19, SMAD1, RNF182, PLSCR3, RPL10A, IFITM2, RBAK, SBF2, CYP2S1, PCDHGA5, LYST, PEG10, FLOT1, FECH, SHROOM3, BDNF, THSD4, COL4A1, GFRA4, CLIC1, SIGLECL1, ZBED6, FGF18, SYDE2,
SEMA3C, RND1, PTPRQ, PTPRD, CHST10, GUCY1A2, APBB1, RBPMS, HMGB3, DGAT2L6, GAS6, LY96, C1S, ADD3, ARHGEF12, CRYBG3, ATP9A, BLOC1S1, CTDSP2, FAM110C, ACADSB, SCARF2, ZMAT5, PPM1L, JPH2,
PTGER3, RERG, PCYT1B, NID2, ZFPM2, SNTG1, ATG16L2, N4BP2L2, POLM, ATP8B1, NEK4, MFAP5, FAM184A, WWC2, MMP14, PUM1, GLS, MYBL2, TSPYL4, RWDD2B, DSEL, FBXO4, CNTF, XRCC5, COMT,
MPDZ, IFITM3, CEP68, COL5A2, ROBO2, FST, IER5L, USP53, ZBTB44, MYH10, ACTG2, UBALD2, SERTAD4, KCNJ6, NTMT1, IRAK1, TRAF3IP2, PRICKLE1, DPP4, TMCC1, CYTH3, SLAIN1, CNNM4, PKP2, CPD,
MYLK, CLCN3, TMEM223, MAP1LC3A, TMED4, NFE2L3, RFXAP, BCAP29, CDKN3, NBEA, ANGPTL7, IGSF10, RPL3, TACSTD2, NINL, TGFB1I1, BOC, RFX3, CTNND1, RAB30, ANLN, R3HDM2, KCND1, GATA6, LBH,
PDGFD, YBX1, CCDC69, PURA, G2E3, XBP1, STON1, PCDHGA10, AEBP2, EMX2OS, CYBA, IFNAR2, ARMCX3, SPIN1, SEMA4F, FRMD5, LMO3, PLSCR1, GAB4, CFH, FCHO1, RDH10, FANCC, KCTD11, CAPN6,
GAB2, MAP3K8, MTRF1, USE1, CACNA1A, TMEM255A, CIRBP, ARMC10, TNFSF14, CDH11, USP46, DDC, HNRNPK, KCNAB1, STAU1, NCOA4, ADAMTS7, ZFX, TMTC1, RAP1GAP, SMTN, CLEC12B, SULT1A4, ADAM9, GABRB1,
SF3B1, PCDHB15, FAM13C, ITCH, DSC1, DIMT1, SYNJ2BP, PCM1, BLVRA, NFIX, CAPNS2, TSPAN2, RASL11B, TRPM7, MB, RPL7L1, MAGEE1, TET3, FLNA, PRRG3, IGFBP6, TMEM204, RIMS2, PHF8, C1QTNF7,
SRGAP2, DYNC2LI1, MTX2, IQCB1, PCDHB6, FNDC3A, IGF2BP2, ELF1, VGLL3, TSPAN4, PODXL, GNG12, TAF9B, DEPDC5, PAPLN, DAB2, EGR1, DDR1, TNC, RPP38, RTN1, ARMCX1, BTBD8, MPP2, PHLPP2,
LATS2, PRSS12, SEMA3D, RPL7, DBN1, ITGA1, CPNE1, TCEAL3, IFT57, RBM18, SMAD6, EIF1AY, LSM4, MYL9, SLC30A2, SP140, PKIA, TRAM2, DOCK11, OXNAD1, GPR137C, MCCC1, SHROOM2, SNRPB2, CNN3,
GOLIM4, CREM, BMP4, AP4E1, NR1H4, ENG, TMEM238, ALDOC, RASL10B, MYL12B, ABCC12, DTD1, AGRN, USP2, PTEN, DCN, GDF6, EFNB1, SUB1, PRRT2, PTER, PDLIM5, DCP1B, KCTD5, FKBP1C,
LPP, MYCN, HOXC8, CFHR1, SIPA1L1, N4BP2, KRT35, COX16, ADAMTS5, SGCE, ARL5A, SCEL, ZYX, IL6ST, DOCK5, DST, TRIO, GZF1, FOXO4, KLHL6, PKNOX2, LTBP4, KANK1, AIG1, DES,
ERCC6, TIA1, WASF3, NUSAP1, ARMCX2, PBX1, NXN, ANKRD46, SNN, ANKRD28, EIF1AX
